Organism: Macaca mulatta
Source: Gene Ontology annotations
Aspect: biological process
Evidence codes: IEA electronic annotation

Genes annotated directly (1):
- NOS1 (nitric oxide synthase 1): involved in, IEA

Further genes annotated to more specific terms (36):
SESTD1 WNK2 PACSIN3 PTK2B WNK1 FKBP1B COMMD1 GABRE WNK4 HTR1B CALM3 YWHAE KCNE5 WNK3 OSR1 EPO CBARP UCP2 HAMP SPINLW1 MMP9 ACTN2 LILRB1 NEDD4 ISCU
KCNH2 STK39 CASQ2 SLC30A1 NEDD4L WWP2 MCUB KCNE3 B2M PCSK9 INPP5K

GO term: negative regulation of monoatomic ion transport
Any process that stops, prevents, or reduces the frequency, rate or extent of the directed movement of charged atoms or small charged molecules into, out of or within a cell, or between cells, by means of some agent such as a transporter or pore.
Identifier: GO:0043271
Synonyms: down regulation of ion transport; down-regulation of ion transport; downregulation of ion transport
Parent terms: is a regulation of monoatomic ion transport; is a negative regulation of transport
Regulates: negatively regulates monoatomic ion transport
Child terms with annotated genes: negative regulation of sodium ion transport (10); negative regulation of serotonin secretion (2); negative regulation of iron ion transport (3); negative regulation of monoatomic ion transmembrane transport (22); negative regulation of potassium ion transport (9); negative regulation of calcium ion transport (13); negative regulation of zinc ion transport (1); negative regulation of monoatomic anion transport (1)
